ADNP (activity dependent neuroprotector homeobox)
Homo sapiens, ChEA3 tissue library, lung

Content: genes co-expressed with the factor in samples of this tissue

Co-expressed genes (300):
EFR3B, LRRC37A, KLLN, HMGN1P14, FMR1, FBXL17, SCUBE1, PCNX2, RP5-994D16.11, DCUN1D3, PPM1N, BCDIN3D, ACVR2B, SDC3, SULT1A1, CYCSP35, USF1, GPATCH2, ZNF652, CNKSR2, MTHFD2P1, MYOG, SLC30A7, TTC39C, EMX2,
RP11-334E6.2, ACVR2A, RP11-113I24.1, ZNF268, RP11-43P5.1, KCNJ3, GPR85, CELF4, FGF8, RSRC1, RP11-93O17.2, FGF18, CCNC, TIAL1, SUZ12P1, FAM234B, PDGFA, AC091493.1, ENPP1, DPP6, SLC4A1, KIAA1210, ZSWIM1, BAP1, PRCP,
GRM3, KLHL30, TIMM50, GPR35, SYT14, ZNF333, TRIM72, LLNLF-187D8.1, ARID3A, TNFRSF13C, ZNF578, TOX4, FAM110B, GPLD1, SLC2A4, FADS3, PPARA, BAG4, HAUS5, NMD3, MIA2, RP11-451G4.2, KXD1, RP11-503N18.5, DAW1,
TRIM41, SLC60A2P1, ERCC4, RP11-473P24.2, SERAC1, BPNT1, ZNF280B, RP11-354K4.1, RNASEH2B, AMER3, WNT3, TRIM45, MARVELD3, RPS3AP46, PAX5, SLC17A8, SLC25A48, AC073055.2, PGBD4, LRRC4C, CPEB1, RPGRIP1, ZNF66, PCDHB1, ZNF546,
SLC26A4, DR1, NR6A1, PAK3, MEMO1, AL513523.1, AL513523.2, NKX3-1, U2AF1L4, PTGIR, PPIL6, RSKR, BROX, CNR2, CHST5, UBTFL9, CT55, CTD-2369P2.10, SENP2, NTNG1, SHROOM1, SLITRK1, ZNF100, DPF3, FAM76A,
CACNG2, ELAVL3, ANKS1B, PIGX, KANK1, ANKRD13D, KIF3B, LYPD4, ADH6, CACNA1A, PDE11A, MDGA2, AHDC1, METTL16, RALYL, MON1B, NLGN3, AC000367.1, LPIN3, RAD52, AC083899.1, GCM1, SSH1, KBTBD7, SEC63P2,
TWIST1, CDKL1, ABC7-42418200C9.1, ZNF570, RNF150, GRIN2A, FGF12, CADPS, OSBPL6, CELF5, TRPM4, RP4-569D19.5, CAMK2B, BTBD9, TRIM59, FAM184B, WIPF3, NHLRC2, DNASE1, HTATSF1P1, NEUROD1, ICA1L, PER2, ASAP1, GABBR2,
CTD-2299E8.1, SFI1, RP3-455H14.1, LTB4R, PLD5, ROR1, MIGA1, MIR1915HG, PCDHGB6, COMMD4, PARD6B, ZNF70, DSTNP1, PCDH9, GCNT4, RP11-820K3.2, DAAM1, GDPGP1, USP49, RND2, DCLRE1C, SPATA17, RP11-480O10.2, B4GALT1, OPRK1,
THRB, RP11-703I16.3, COA6, ZNF320, C10orf67, MOGAT3, SRGAP2B, CTSLP2, ZBTB20, MYO9A, NOG, RHD, SHOX, ATP7A, NIFKP4, RPS2P45, NOX4, SRSF6, HINT3, ARIH1, OR8B7P, HDHD3, BEND3, ARHGAP44, SPATA4,
GPM6B, ALG14, SRCIN1, ZNF284, MRPS23, SAMD12, MARVELD2, ZC2HC1C, RAD51C, KPNB1, PCDHGA10, CTD-2062F14.2, VDAC1P8, FKBP9P1, CD47, RREB1, USP27X, TTLL5, RBM22P2, ZNF414, ZNF286B, RAD54L2, PRLHR, RP1-34L19.1, SLC41A2,
EEF1A1P31, ELOVL6, PLEKHA3, RAB2B, KLHL34, RP11-324H7.1, ZDHHC2, SIX3, ZNF778, SNAPC3, TNRC6B, OR5H1, ANKS4B, AC013470.6, COMP, DENND4A, MYH7B, PIAS2, NEK8, CDH4, SYCP3, UBTFL11, ZSCAN4, GBP1P1, FOXB1,
KAT8, RBFOX3, PLAG1, ZNF483, OTUD7B, PPP3CA, ABCD4, VAMP2, HSP90AB7P, ZNG1E, EBF1, PLCE1, MIMS1, IREB2, SLC35F1, NPAS3, MIX23, BTBD7P1, AMMECR1, ATP5F1A, STXBP4, SPMIP5, RP11-123C21.2, RAB12, RNF122
